KLF16 (KLF transcription factor 16)
Homo sapiens, ChEA3 tissue library, brain

Content: genes co-expressed with the factor in samples of this tissue

Co-expressed genes (300):
FKBP8 ABHD8 NBL1 PRKAR1B GRK2 SYNPO DGKZ SLC25A23 NRGN CA11 SEPTIN5 MAP3K10 FBXL16 PSD ASPNAT HCN2 PALM MAPK3 NSMF ITPKA AGAP3 HPCA TLE5 GIT1 SYN1
GAS2L1 BTBD2 PRRT1 MGLL SCAF1 SNCB PIP5K1C CEP170B KCNAB2 KCNJ4 GRINA TNFSF12 EEF1A2 MAPRE3 DMTN PPP1R9B MAPK8IP1 PTPA ARF3 RUNDC3A PRKCG DDN CPLX1 PANX2 RNF208
JPH3 ST6GALNAC6 NAPA ITPK1 MAFK CEND1 DIRAS1 TMEM59L CDK5R2 SNPH NCS1 SLC17A7 LYNX1 KLC2 TOLLIP LY6E PACSIN1 SLC22A17 BRSK1 PDZD4 SH3GLB2 ADGRB2 DLG4 ZNF358 AJM1
CAMTA2 FAIM2 ARHGDIA CHRM1 BSG CTXN1 ASPHD1 KLHDC3 ARHGDIG SPRYD3 KCNF1 RAB3A RASD2 KCNH3 PPP1R12C PNPLA6 THY1 SIRPA IQSEC2 NACC1 PHYHIP ADAP1 CALY ICAM5 NPTXR
PLEKHM2 KIFC2 NHERF2 FXYD1 MAP1LC3A EXTL1 LMTK3 CAPNS1 CARMIL2 CLIP3 PPP6R1 INF2 MEF2D GSK3A BEGAIN SHISA4 PNMA8B AC255361.1 YPEL3 MGAT5B NEURL1 PRKACA FBXO41 ARHGEF4 MINK1
TNK2 DLGAP3 RPS6KA4 CABP1 NRSN2 JPH4 CLPTM1 PCSK1N ADORA1 SEMA6B LRRC4B RAPGEFL1 ADGRL1 FAM163B ATXN7L3 ITM2C KNDC1 NFIC UBALD1 WBP2 SLC25A22 NCDN HAPLN4 UNC5A SLC8A2
SCAMP5 TESK1 ZER1 NGEF MLF2 PDXP MTCH1 MAPK8IP2 CBX6 SYT7 CASKIN1 TOM1L2 VAMP2 STMN3 CACNG3 ELFN2 GPR162 SYP GNAO1 CAMK2B STX1B CALM3 IGSF8 DVL1 GDI1
ATP13A2 PNCK CLSTN1 TUBA4A IQSEC3 AP2M1 MBOAT7 TMEM151A ABR TAMALIN CACNB1 KCNJ9 RAB11FIP5 VSTM2L HRH3 PPFIA3 KCNC3 CCDC106 DPP7 USF2 EPHB6 CBX7 SLC6A17 RP5-1187M17.10 STX1A
MT-ND1 SULT4A1 NGB IRF2BP1 SMIM45 PFKP CTSD THRA CPLX2 RHBDL1 NR1D1 IQSEC1 SNTA1 RPH3A FBXO44 MTSS2 ARHGEF25 GNG7 TMEM240 AGAP2 NOXA1 LGI3 CAMK2N2 SEZ6L2 CAMKK1
NUCB1 CAMK2N1 CDH22 CLEC2L MT-ND3 TICAM1 EVI5L SYNGR1 MAPK8IP3 CYS1 LIMK1 PIANP ZBTB47 GOLGA7B PITPNM3 PPP2R5B SCN1B HR ALDOA DNAJB2 CPNE5 ZBTB4 ATP1A1 DNM1 VWA5B2
HPCAL1 CNTNAP1 ATP6V0E2 BCL2L2 CCDC3 ABTB1 ARHGAP23 NYAP1 SV2A RTP5 NRXN2 AP2A1 DNAJC5 CX3CL1 PPP1R1B EGFL7 SHANK1 B4GAT1 NPDC1 AIFM3 RBFOX3 OGFR LY6H B3GAT1 NFIX
RHOB GNB1 CLUH SHISA7 PDE2A FBXO2 ADGRB1 FURIN CLIP2 PTGDS TMEM179 PRKCZ CLTB GALNT9 PITPNM2 ZBTB7A RAB1B PPP2R2C NDRG2 ADRA1B BHLHE40 JADE2 RIMS4 LRTM2 ANKRD34A
